Gene set: r3 part of ventral parvicellular reticular formation
Species: Mus musculus (genes given as human orthologs)
Database: Harmonizome dataset Allen Brain Atlas Adult Mouse Brain Tissue Gene Expression Profiles
Set type: tissue
Association: gene-tissue associations by differential expression of gene across tissues
Measurement: gene expression by in situ hybridization

High expression (256):
AP1G2, RPRD2, ZDHHC3, SLA2, CA1, STAT2, PLS1, LRRC14B, ADAMTS14, EIF1AX, PKN3, TSEN2, GRAP, FKBP11, GPR143, UFD1, MAP3K13, TAF6L, CAPRIN1, MOGS, ZGRF1, GSTM3, ZBTB25, GFRA4, LZTS2,
ZMYM1, SUPV3L1, KCTD15, SARM1, TBC1D31, RINL, MSANTD1, NUBP1, SURF2, BORA, VIPR2, TNK2, TREX2, DACH2, EXOC2, RAB8A, RNASEH2A, PWWP2B, STK32A, TGM1, TMEM86B, CDK1, HCCS, ACTB, YTHDF3,
RNF113A, TMIGD1, ANO4, PHLDA2, MAK16, OR51I1, CASP14, MEP1B, SGCA, LRIG2, LRRC61, PTCD3, WDR41, INCA1, MSH2, ASB13, PRR14L, AMER1, CDX4, CETN2, RBM46, ARHGEF18, KDM2B, BUD23, HSF2BP,
DNAI7, RHBDD3, FLNC, CLEC4A, LIPF, RASSF6, NOL12, CIMAP1A, FLT4, THEM6, MPLKIP, TEX55, ZDHHC9, RWDD1, LYSMD1, DDX51, LDHC, PFDN1, PAQR9, YEATS2, RABGEF1, PCYT2, SART3, ETFBKMT, S100A14,
BRIX1, NIPBL, POMT1, P2RY2, FARSA, MS4A5, ERAL1, ZZZ3, DIS3, SLC4A9, SCAMP1, TMEM207, ESYT1, TOPBP1, ZMAT2, PARD3B, EID3, ZFAND2A, EPRS1, NCBP3, MATN3, GSDMD, PSTK, MIPOL1, CLPB,
LRBA, GFI1, TMEM185A, TMEM62, ZZEF1, COASY, ARL14EP, MRPL12, PPL, TPD52L3, ICAM4, COQ10A, SYT15, HYCC1, DMGDH, HDDC2, CST9L, GGA3, CFAP221, LIG3, C19orf81, GSDME, LMOD2, ARRDC3, CYB5D1,
RAMAC, TBC1D15, ZDHHC19, TICRR, KCNQ4, ARMCX2, P2RX5, UBR1, CCDC85B, TCAIM, ADAMTSL3, HEXD, TMEM213, EVPL, SLC7A2, BLTP3A, NCOA7, LPIN1, ADGRG7, TSKS, UPK3BL1, SVIP, GABRP, TLX1, CBR1,
TYW2, MED22, ZNF654, CCR7, DQX1, RUFY1, MOCS3, KCNJ1, ACER2, ERCC4, C11orf52, COL14A1, CCDC198, ABCB9, MRPL22, DIPK1A, CYREN, CIDEA, LCP1, WDR5B, CDV3, IHH, ABRAXAS2, C6orf47, GPAA1,
FHIP2A, NIF3L1, HADHA, UPP2, FAF1, UBD, HSPB2, TIGD3, TRAF1, EIF1AD, NINJ1, MVB12B, CAPZB, PAIP2B, COPS9, SPDYA, PEX6, HAPLN4, PHIP, TMEM50B, TCF15, GJB5, ENTPD7, OR4B1, ADAM23,
TMEM216, RPA2, STK31, DNAJC21, FAT1, ARL14EPL, TATDN1, TMEM71, TTC9C, BRF2, WDR86, CSAD, KIF12, ENTPD3, CELSR2, CHODL, RPAIN, ORC1, APLP1, SMU1, GAL3ST1, DGCR2, ATMIN, IL13RA2, ATP5MF,
ALS2CL, MIEN1, AOC2, NOL6, C1R, ERICH1

Low expression (265):
KIF4A, NLRP12, AIF1, APOBEC4, ITGA1, DEFB116, ZNF551, PGK2, OSGEP, CDH1, OSR1, STAG3, OR2T6, SLC46A2, TCEANC, LOC100132146, C1QTNF2, ZNF616, LRRK2, ZDHHC11, CNTLN, FZD3, AP5B1, GLDC, GASK1B,
MYOD1, CD36, SLC35D4, AP1S3, TERB1, PCDHGA7, KLRB1, PCSK4, FOXG1, LOC100129924, C1QB, RNF169, MAGEB18, ZNF865, FSHR, CYYR1, REC114, DNAH2, OR13J1, C3AR1, NPFF, TOM1, MZF1, OR1I1, GALNT15,
MEIOC, ACMSD, ALOXE3, GPR161, H2BC7, D2HGDH, UTP4, FAM217B, COL8A1, SLCO2A1, DRD1, IL16, KDM6A, DRC11, PCDHGB6, TICAM1, TCP11L2, WFDC5, GSC2, TREM1, MRGPRX4, NRARP, SUSD5, RBM39, GPR20,
MPZL3, GCFC2, P2RY1, OSBPL3, IL5, GPR142, PDE7B, NADK, DIPK1C, ADGRF2P, ADAMTSL1, TMEM119, CLEC18B, FAM181B, FCER1G, ALG3, ID2, UNK, ZNF354A, SYNPO, BOC, CDH9, RBM44, HIC1, SLC39A1,
ACKR2, UNC5D, C10orf53, COL8A2, OR5I1, GPR132, SRPX, SLCO6A1, TTLL6, TOR3A, STARD8, PCDHGA5, NEK8, GZMA, ZC3H6, SURF6, SERP2, RNASE12, FER1L5, VAX1, LIPG, FAM227A, MORN2, MUSTN1, PCDHGA3,
OPN3, KHSRP, SMAGP, PPIE, SERPINA7, CLMN, C8orf74, NAT8B, OIP5, STUM, SLURP1, GPAT2, PDGFC, PPIC, MARCHF4, FEZF1, CXCL10, SLC66A2, EFNA2, LGR6, ZPLD1, NT5DC3, FAM110D, MIXL1, FAM124A,
RASAL3, SLC12A4, POLE2, LRRC38, POLQ, TINAG, MTARC2, CCDC27, CFAP141, DHTKD1, SH3YL1, MS4A3, HPSE2, CLDN4, ATF5, SLC9A2, TAF6, CFAP44, CNGA1, IRF7, PCDHGA4, PNLIPRP2, DXO, TOM1L1, FAT4,
PMCH, MDM4, OR6A2, OR5J2, ZNF445, UHRF2, ZNF641, TNFRSF18, RNF215, SNRNP40, TBC1D1, PPIL6, FAM167A, TRIML1, MYBPC2, TXNDC2, CPXM2, MOS, TJP1, NUMBL, AEBP1, PRG2, PODNL1, SPEF2, SNAI2,
GTF3C4, POU4F2, LPXN, DAPK2, RALGAPB, PSME3IP1, SNTA1, CCR8, PHF3, AXL, HSPA12B, KCNG3, GLCE, DNAL4, MC3R, KRT39, LAX1, ITLN1, ABHD15, TRPC7, CCDC71L, HELZ, IGSF8, FJX1, PRR14,
SAR1A, ARGLU1, CCDC175, GMNC, RAD51D, MSX1, HNRNPC, PRKX, AGAP2, CCND1, ID1, TRIM55, ATP7A, SHISA2, CLDN22, HSD3B1, CDON, FBXW4, SLC1A3, PRELID2, CXCR1, SH3BP2, HSPA2, RHBG, PDZD11,
SYCP3, BEX4, UBE2Z, FOXA1, SNX33, SAFB, RGMA, RBFOX2, HIPK2, FRMPD2, NOS3, PKHD1L1, MARVELD1, KLHL41, GNRH1
